GABA receptor binding
Macaca mulatta, Gene Ontology annotations

Binding to a gamma-aminobutyric acid (GABA, 4-aminobutyrate) receptor.

Identifier: GO:0050811
Synonyms: 4-aminobutanoate receptor binding; 4-aminobutyrate receptor binding; gamma-aminobutyric acid receptor binding
Parent terms: is a signaling receptor binding
Aspect: molecular function
Evidence codes: IBA biological aspect of ancestor; IEA electronic annotation

Genes annotated directly (7):
- CLPTM1 (CLPTM1 regulator of GABA type A receptor forward trafficking): enables, IEA
- ERBB4 (erb-b2 receptor tyrosine kinase 4): enables, IEA
- GABARAP (GABA type A receptor-associated protein): enables, IBA; IEA
- JAKMIP1 (janus kinase and microtubule interacting protein 1): enables, IEA; IBA
- LHFPL4 (LHFPL tetraspan subfamily member 4): enables, IBA; IEA
- PLCL2 (phospholipase C like 2): enables, IEA
- SHISA7 (shisa family member 7): enables, IBA; IEA

Genes annotated directly: enables, IBA (5):
AKAP5, TRAK1, GABARAPL1, LOC702827, TRAK2
